regulation of skeletal muscle contraction
Macaca mulatta, Gene Ontology annotations

Any process that modulates the frequency, rate or extent of skeletal muscle contraction.

Identifier: GO:0014819
Parent terms: is a regulation of striated muscle contraction
Regulates: regulates skeletal muscle contraction
Child terms with annotated genes: regulation of skeletal muscle contraction by calcium ion signaling (3); regulation of twitch skeletal muscle contraction (4); regulation of skeletal muscle contraction via regulation of action potential (1); regulation of skeletal muscle contraction by chemo-mechanical energy conversion (3); regulation of skeletal muscle contraction by action potential (1)
Aspect: biological process
Evidence codes: IEA electronic annotation

Genes annotated directly: involved in, IEA (5):
- ADGRD1 (adhesion G protein-coupled receptor D1)
- C11H12orf57 (chromosome 11 C12orf57 homolog)
- CAV3 (caveolin 3)
- LOC694289
- SLC8A3 (solute carrier family 8 member A3)

Further genes annotated to more specific terms (10):
STRIT1 MYH6 GSTM4 KBTBD13 ACTN3 KCNJ2 ATP2A1 CASQ1 SCN4A FKBP1A
